Organism: Homo sapiens
Source: miEAA, NPInter mature

microRNAs (1):
hsa-miR-320b

microRNA set: NONHSAG036100
